Organism: Homo sapiens
Source: Gene Ontology annotations
Aspect: molecular function
Evidence codes: EXP inferred from experiment; IBA biological aspect of ancestor; IDA direct assay; IEA electronic annotation; TAS traceable author statement

Genes annotated directly (4):
- PHKA1: enables, TAS PMID:8226841; IEA
- PHKA2: enables, TAS PMID:7549948; IEA
- PHKG1: enables, EXP PMID:12825073; IEA; IBA
- PHKG2: enables, TAS PMID:10487978; EXP PMID:12930917; TAS PMID:2948189; EXP PMID:35549678; 3 more

Complexes and other annotated entities (1):
- Phosphorylase kinase, muscle variant: enables, IDA PMID:38548794

GO term: phosphorylase kinase activity
Catalysis of the reaction: 4 ATP + 2 phosphorylase b = 4 ADP + phosphorylase a.
Identifier: GO:0004689
Synonyms: phosphorylase kinase, intrinsic catalyst activity
Parent terms: is a calcium/calmodulin-dependent protein kinase activity
